Relations of Homo sapiens FAM120A in curated interaction databases, through Pathway Commons

FAM120A interacts with ABT1 (BioGRID) [PMID 33961781]; AGO2 (BioGRID) [PMID 29395067]; AKAP1 (BioGRID) [PMID 34079125]; ALG13 (BioGRID) [PMID 29395067]; ALYREF (IntAct/BioGRID) [PMID 30833792]; ANGEL1 (BioGRID) [PMID 33961781]; APOBEC3D (IntAct/BioGRID) [PMID 28514442, 33961781]; ARID2 (BioGRID) [PMID 35831314]; ATF1 (BioGRID) [PMID 29884807]; ATG16L1 (BioGRID) [PMID 30196744]; ATL2 (IntAct/BioGRID) [PMID 26496610]; ATP5F1C (BioGRID) [PMID 34133714]; ATXN2 (BioGRID) [PMID 29395067]; B2M (IntAct) [PMID 28169297]; BAP1 (BioGRID) [PMID 35446349]; BCAR1 (IntAct) [PMID 28007913]; BCHE (IntAct/BioGRID) [PMID 28514442, 33961781]; BECN1 (IntAct) [PMID 20562859]; BMI1 (IntAct/BioGRID) [PMID 24457600, 34316702]; BMP2K (IntAct) [PMID 35452674]; BRCA1 (BioGRID) [PMID 26831064]; BTBD6 (BioGRID) [PMID 33961781]; BTRC (BioGRID) [PMID 36199071]; CALCOCO2 (BioGRID) [PMID 33545068]; CAMK2A (BioGRID) [PMID 33961781].
FAM120A interacts with CAND1 (IntAct/BioGRID) [PMID 21145461]; CAPRIN1 (BioGRID) [PMID 29395067, 35831314]; CAPZB (BioGRID) [PMID 35271311]; CASC3 (BioGRID) [PMID 33961781]; CASP8 (IntAct) [PMID 34591642]; CBX6 (BioGRID) [PMID 33961781]; CCL3 (BioGRID) [PMID 33961781]; CCNF (BioGRID) [PMID 36114006]; CDKN2AIP (BioGRID) [PMID 33961781]; CDX1 (IntAct/BioGRID) [PMID 28514442, 33961781]; CELF1 (BioGRID) [PMID 29395067]; CEP135 (IntAct) [PMID 35709258]; CEP250 (BioGRID) [PMID 23443559]; CFTR (IntAct/BioGRID) [PMID 17110338, 36012204]; CGAS (BioGRID) [PMID 30471916]; CHD3 (BioGRID) [PMID 28977666]; CIT (BioGRID) [PMID 31586073]; CMTR1 (BioGRID) [PMID 30320910]; CPEB1 (IntAct/BioGRID) [PMID 35140242]; CPEB4 (BioGRID) [PMID 29395067, 33961781]; CSDE1 (BioGRID) [PMID 29395067]; CSN1S1 (IntAct/BioGRID) [PMID 28514442, 33961781]; CUL3 (IntAct/BioGRID) [PMID 21145461]; DAP3 (BioGRID) [PMID 33961781]; DAZL (BioGRID) [PMID 29395067].
FAM120A interacts with DCAF4 (BioGRID) [PMID 37689310]; DCTN4 (BioGRID) [PMID 35831314]; DDR2 (IntAct/BioGRID) [PMID 35384245]; DDX21 (BioGRID) [PMID 35271311]; DDX28 (BioGRID) [PMID 33961781]; DDX3X (BioGRID) [PMID 29395067]; DDX6 (BioGRID) [PMID 29395067, 35271311]; DHX30 (BioGRID) [PMID 33961781]; DHX36 (BioGRID) [PMID 33961781]; DHX9 (BioGRID) [PMID 33961781, 35271311]; DICER1 (IntAct) [PMID 21858095]; DISC1 (IntAct/BioGRID) [PMID 29961565]; DNAJC21 (BioGRID) [PMID 33957083]; DOT1L (BioGRID) [PMID 35850772]; DPF2 (BioGRID) [PMID 28533407]; DUSP11 (BioGRID) [PMID 33961781]; DUSP14 (BioGRID) [PMID 28675297]; DYSF (IntAct/BioGRID) [PMID 23414517]; E2F1 (IntAct) [PMID 34591642]; ECT2 (BioGRID) [PMID 31586073]; EFNB1 (BioGRID) [PMID 33961781]; EFNB2 (BioGRID) [PMID 26186194]; EIF4ENIF1 (BioGRID) [PMID 29395067]; ELAVL1 (BioGRID) [PMID 29395067]; ELAVL2 (IntAct/BioGRID) [PMID 28514442, 33961781].
FAM120A interacts with ERAL1 (BioGRID) [PMID 33961781]; ESR2 (IntAct) [PMID 21182203]; EZH2 (BioGRID) [PMID 24457600, 27634302, 36517590]; FAM120C (BioGRID) [PMID 29395067, 33961781]; FASTKD2 (BioGRID) [PMID 33961781]; FBL (IntAct/BioGRID) [PMID 29568061, 34079125]; FBLN5 (BioGRID) [PMID 33961781]; FBP1 (BioGRID) [PMID 32041737]; FBXW11 (BioGRID) [PMID 25515538, 25900982]; FBXW7 (BioGRID) [PMID 33658012]; FGFBP1 (BioGRID) [PMID 33961781]; FKBP5 (BioGRID) [PMID 35271311]; FMR1 (IntAct/BioGRID) [PMID 29395067, 32525608]; FOXK2 (IntAct/BioGRID) [PMID 25609649]; FOXQ1 (IntAct/BioGRID) [PMID 25609649]; FTL (BioGRID) [PMID 33961781]; FUBP3 (BioGRID) [PMID 29395067]; FUS (BioGRID) [PMID 29884807]; FXR1 (BioGRID) [PMID 29395067]; FZR1 (BioGRID) [PMID 33306668]; G3BP1 (BioGRID) [PMID 26777405]; G3BP2 (BioGRID) [PMID 29395067, 35271311]; GADD45GIP1 (BioGRID) [PMID 33961781]; GATAD2A (BioGRID) [PMID 35831314]; GGPS1 (IntAct/BioGRID) [PMID 26186194, 28514442, 33961781].
FAM120A interacts with GLDC (BioGRID) [PMID 34244482]; GRK5 (BioGRID) [PMID 22952844]; GRSF1 (BioGRID) [PMID 29395067, 32877691]; GSK3A (BioGRID) [PMID 36779422]; GSK3B (BioGRID) [PMID 36779422]; GSPT2 (IntAct/BioGRID) [PMID 28514442, 33961781]; GTPBP10 (BioGRID) [PMID 33961781]; H1-6 (BioGRID) [PMID 33961781]; H2AC11 (BioGRID) [PMID 33961781]; H2AC13 (BioGRID) [PMID 33961781]; H2AC15 (BioGRID) [PMID 33961781]; H2AC16 (BioGRID) [PMID 33961781]; H2AC17 (BioGRID) [PMID 33961781]; HDAC6 (BioGRID) [PMID 35676659]; HDLBP (BioGRID) [PMID 36244648]; HECW2 (BioGRID) [PMID 24163370]; HELLS (BioGRID) [PMID 31417184]; HNRNPA1 (IntAct/BioGRID) [PMID 25324306, 26186194, 26496610, 28514442, 33961781, 34079125]; HNRNPA2B1 (BioGRID) [PMID 35271311]; HNRNPC (BioGRID) [PMID 33961781, 35271311]; HNRNPCL1 (BioGRID) [PMID 33961781]; HNRNPD (IntAct/BioGRID) [PMID 26496610, 35271311]; HNRNPH1 (BioGRID) [PMID 35271311]; HNRNPH2 (IntAct/BioGRID) [PMID 26496610]; HNRNPK (BioGRID) [PMID 33961781].
FAM120A interacts with HNRNPL (BioGRID) [PMID 28611215, 33961781, 35271311]; HNRNPR (BioGRID) [PMID 33961781]; HNRNPU (IntAct/BioGRID) [PMID 26496610]; HNRNPUL2 (BioGRID) [PMID 33961781]; HOOK3 (BioGRID) [PMID 28718761]; IFI30 (IntAct/BioGRID) [PMID 26186194, 28514442, 33961781]; IGF2BP1 (BioGRID) [PMID 29395067, 35271311]; IGF2BP2 (BioGRID) [PMID 29395067, 33961781]; IGF2BP3 (BioGRID) [PMID 33961781]; ILF2 (IntAct/BioGRID) [PMID 26186194, 28514442, 33961781]; ILF3 (BioGRID) [PMID 33961781, 35271311]; INS (BioGRID) [PMID 32457219]; KDF1 (BioGRID) [PMID 32239614]; KIF14 (BioGRID) [PMID 31586073]; KIF1B (BioGRID) [PMID 29395067]; KIF1C (IntAct) [PMID 36931259]; KIF23 (BioGRID) [PMID 31586073]; LARP1 (BioGRID) [PMID 33961781]; LARP1B (BioGRID) [PMID 33961781]; LARP4B (BioGRID) [PMID 33961781]; LARP7 (BioGRID) [PMID 29845934]; LCOR (IntAct) [PMID 35914814]; LGALS3BP (IntAct/BioGRID) [PMID 28514442]; LIN28A (IntAct/BioGRID) [PMID 33961781, 34816099]; LRP4 (BioGRID) [PMID 33961781].
FAM120A interacts with LSM14A (BioGRID) [PMID 29395067]; MAD2L2 (BioGRID) [PMID 30154076]; MALAT1 (BioGRID) [PMID 28973437]; MALSU1 (BioGRID) [PMID 33961781]; MAP1B (BioGRID) [PMID 35777956]; MAP3K13 (IntAct/BioGRID) [PMID 32707033]; MAP7 (BioGRID) [PMID 33961781]; MATR3 (IntAct/BioGRID) [PMID 26496610, 29884807]; MCAT (BioGRID) [PMID 33961781]; MEN1 (BioGRID) [PMID 35850772]; MEX3B (BioGRID) [PMID 29395067]; MKRN1 (BioGRID) [PMID 33961781]; MKRN2 (BioGRID) [PMID 29395067]; MNDA (IntAct/BioGRID) [PMID 25665578]; MOV10 (BioGRID) [PMID 29395067, 33961781]; MRPL13 (BioGRID) [PMID 33961781]; MRPL15 (BioGRID) [PMID 33961781]; MRPL17 (BioGRID) [PMID 33961781]; MRPL19 (BioGRID) [PMID 33961781]; MRPL28 (BioGRID) [PMID 33961781]; MRPL3 (BioGRID) [PMID 33961781]; MRPL30 (BioGRID) [PMID 33961781]; MRPL32 (BioGRID) [PMID 33961781]; MRPL39 (BioGRID) [PMID 33961781]; MRPL4 (BioGRID) [PMID 33961781].
FAM120A interacts with MRPL42 (BioGRID) [PMID 33961781]; MRPL44 (BioGRID) [PMID 33961781]; MRPL45 (BioGRID) [PMID 33961781]; MRPL47 (BioGRID) [PMID 33961781]; MRPL50 (IntAct/BioGRID) [PMID 26496610, 33961781]; MRPL51 (BioGRID) [PMID 33961781]; MRPL57 (BioGRID) [PMID 33961781]; MRPS17 (BioGRID) [PMID 33961781]; MRPS18B (BioGRID) [PMID 33961781]; MRPS18C (BioGRID) [PMID 33961781]; MRPS2 (BioGRID) [PMID 33961781]; MRPS23 (BioGRID) [PMID 33961781]; MRPS24 (BioGRID) [PMID 33961781]; MRPS25 (BioGRID) [PMID 33961781]; MRPS27 (BioGRID) [PMID 33961781]; MRPS31 (BioGRID) [PMID 33961781]; MRPS34 (BioGRID) [PMID 33961781]; MRPS7 (BioGRID) [PMID 33961781]; MRPS9 (BioGRID) [PMID 33961781]; MSH6 (BioGRID) [PMID 35831314]; MTERF3 (BioGRID) [PMID 33961781]; MYC (BioGRID) [PMID 29467282, 35013218]; MYCN (BioGRID) [PMID 35013218]; NAP1L4 (BioGRID) [PMID 29395067]; NBEAL2 (IntAct) [PMID 29187380].
FAM120A interacts with NCBP1 (IntAct) [PMID 32960270]; NCBP3 (IntAct) [PMID 32960270]; NEIL1 (BioGRID) [PMID 33961781]; NEIL3 (BioGRID) [PMID 35031058]; NGB (BioGRID) [PMID 31405213]; NGRN (BioGRID) [PMID 33961781]; NOA1 (BioGRID) [PMID 33961781]; NPM3 (BioGRID) [PMID 35831314]; NR2C2 (BioGRID) [PMID 30463901]; NTRK1 (BioGRID) [PMID 25921289]; NUP42 (BioGRID) [PMID 33961781]; NXF1 (BioGRID) [PMID 22658674]; NYNRIN (BioGRID) [PMID 29395067]; OASL (IntAct/BioGRID) [PMID 30833792]; PABPC1 (BioGRID) [PMID 29395067]; PABPC4 (BioGRID) [PMID 29395067]; PABPC4L (BioGRID) [PMID 33961781]; PABPC5 (BioGRID) [PMID 33961781]; PABPN1 (BioGRID) [PMID 33961781]; PAIP1 (BioGRID) [PMID 33961781]; PAIP2B (BioGRID) [PMID 33961781]; PASK (BioGRID) [PMID 24778252]; PCBP1 (BioGRID) [PMID 27684187]; PHIP (BioGRID) [PMID 31753913]; PIPSL (BioGRID) [PMID 33961781].
FAM120A interacts with PLEKHA4 (BioGRID) [PMID 31091453]; PPP4R2 (BioGRID) [PMID 35831314]; PRDM16 (BioGRID) [PMID 30462309]; PRKN (BioGRID) [PMID 33305682, 35256949, 35509820]; PRKRA (BioGRID) [PMID 33961781]; PRMT1 (BioGRID) [PMID 34728620]; PRMT8 (IntAct/BioGRID) [PMID 26186194, 28514442, 33961781]; PRPS2 (BioGRID) [PMID 33961781]; PRR3 (BioGRID) [PMID 33961781]; PRRC2B (BioGRID) [PMID 29395067]; PSPC1 (BioGRID) [PMID 35271311]; PTBP3 (BioGRID) [PMID 33961781]; PTCD1 (BioGRID) [PMID 33961781]; PUM1 (BioGRID) [PMID 29395067, 33961781]; PUM2 (BioGRID) [PMID 33961781]; PURA (BioGRID) [PMID 33961781]; PURG (BioGRID) [PMID 33961781]; PYHIN1 (BioGRID) [PMID 28077445]; QKI (BioGRID) [PMID 33961781]; R3HDM2 (BioGRID) [PMID 29395067]; RAB3GAP2 (BioGRID) [PMID 35831314]; RAB5A (IntAct/BioGRID) [PMID 31980649]; RAD18 (BioGRID) [PMID 31076518]; RAD21 (BioGRID) [PMID 35831314]; RAF1 (BioGRID) [PMID 36244648].
FAM120A interacts with RALY (BioGRID) [PMID 33961781]; RBFOX2 (BioGRID) [PMID 33961781]; RBM3 (BioGRID) [PMID 26472337]; RBM39 (BioGRID) [PMID 28302793]; RBM42 (IntAct/BioGRID) [PMID 28514442]; RBM45 (IntAct/BioGRID) [PMID 26979993, 33961781]; RBM47 (BioGRID) [PMID 29395067, 33961781]; RBM4B (BioGRID) [PMID 33961781]; RBMS1 (BioGRID) [PMID 29395067]; RBMS2 (BioGRID) [PMID 33961781]; RBMS3 (BioGRID) [PMID 33961781]; RBMX (IntAct/BioGRID) [PMID 26186194, 28514442, 35271311]; RBMXL1 (BioGRID) [PMID 33961781]; RBPMS (BioGRID) [PMID 34133714]; RC3H1 (BioGRID) [PMID 29395067, 30209976]; RC3H2 (BioGRID) [PMID 29395067, 30209976]; RECQL4 (BioGRID) [PMID 29229926]; RNF113A (BioGRID) [PMID 35819319]; RNF2 (BioGRID) [PMID 24457600]; RPL31 (BioGRID) [PMID 33961781]; RPS10 (BioGRID) [PMID 33961781]; RPS2 (BioGRID) [PMID 29395067]; RPUSD3 (BioGRID) [PMID 33961781]; RPUSD4 (BioGRID) [PMID 33961781]; SAMD4B (BioGRID) [PMID 29395067].
FAM120A interacts with SEC16A (IntAct/BioGRID) [PMID 26496610, 29395067]; SERBP1 (BioGRID) [PMID 34079125]; SIRT7 (BioGRID) [PMID 22586326]; SKA3 (BioGRID) [PMID 33106477]; SMG7 (BioGRID) [PMID 29395067]; SNRNP70 (BioGRID) [PMID 29802200]; SOX2 (BioGRID) [PMID 21280222]; SPACA4 (BioGRID) [PMID 26186194]; SPNS1 (BioGRID) [PMID 29395067]; SPRTN (BioGRID) [PMID 23254330]; SPTAN1 (BioGRID) [PMID 35831314]; SRSF1 (BioGRID) [PMID 33961781]; SRSF3 (BioGRID) [PMID 33961781]; SRSF6 (BioGRID) [PMID 33961781]; SRSF7 (BioGRID) [PMID 33961781]; SRSF8 (BioGRID) [PMID 33961781]; SSR3 (IntAct/BioGRID) [PMID 30021884]; SSX2IP (IntAct/BioGRID) [PMID 26638075, 33961781]; STAU1 (BioGRID) [PMID 23125841, 29395067, 30948266, 36232890]; STAU2 (BioGRID) [PMID 33961781]; STRAP (BioGRID) [PMID 29395067]; STRBP (BioGRID) [PMID 33961781]; SUPV3L1 (BioGRID) [PMID 33961781]; SYNCRIP (IntAct/BioGRID) [PMID 26496610, 28514442, 29395067, 33961781]; TAF15 (BioGRID) [PMID 29884807].
FAM120A interacts with TARDBP (BioGRID) [PMID 20020773]; TDRD3 (BioGRID) [PMID 29395067]; TFIP11 (BioGRID) [PMID 33961781]; TIPARP (BioGRID) [PMID 35439318]; TNPO2 (BioGRID) [PMID 29395067]; TOP3B (BioGRID) [PMID 29395067, 34709727]; TRIM24 (BioGRID) [PMID 35803934]; TRIM25 (BioGRID) [PMID 29117863]; TRIM31 (BioGRID) [PMID 34650049]; TRIM56 (BioGRID) [PMID 29395067]; TRIM66 (BioGRID) [PMID 31753913]; TRIM67 (BioGRID) [PMID 36215168]; TRUB2 (BioGRID) [PMID 33961781]; TSR1 (BioGRID) [PMID 35831314]; TUT4 (BioGRID) [PMID 29395067]; TWNK (BioGRID) [PMID 33961781]; TXN (IntAct) [PMID 34237247]; UBAP2L (BioGRID) [PMID 29395067]; UBQLN2 (BioGRID) [PMID 30442662]; UPF1 (BioGRID) [PMID 29395067, 33961781, 35271311]; VCP (BioGRID) [PMID 29540532]; VIRMA (BioGRID) [PMID 29507755]; WDR77 (BioGRID) [PMID 28977470]; WWP1 (BioGRID) [PMID 35264565]; WWP2 (BioGRID) [PMID 31048545].
FAM120A interacts with YAP1 (BioGRID) [PMID 25796446]; YARS2 (BioGRID) [PMID 33961781]; YBX1 (IntAct) [PMID 23986595, 25497084]; YTHDC1 (BioGRID) [PMID 33961781]; YTHDF1 (BioGRID) [PMID 29395067]; YTHDF2 (BioGRID) [PMID 29395067]; YTHDF3 (BioGRID) [PMID 29395067]; ZBTB18 (IntAct) [PMID 35800763]; ZC3H11A (BioGRID) [PMID 33961781]; ZC3H3 (BioGRID) [PMID 33961781]; ZC3H7A (BioGRID) [PMID 29395067]; ZC3HAV1 (BioGRID) [PMID 29395067, 33961781]; ZCCHC3 (BioGRID) [PMID 29395067, 33961781]; ZCCHC9 (BioGRID) [PMID 33961781]; ZFP36 (BioGRID) [PMID 29395067]; ZFP36L2 (BioGRID) [PMID 33961781]; ZFR (BioGRID) [PMID 33961781]; ZNF326 (BioGRID) [PMID 33961781]; ZNF346 (BioGRID) [PMID 33961781]; ZNF574 (BioGRID) [PMID 33961781]; ZNF746 (BioGRID) [PMID 25315684]; ZNRD2 (IntAct/BioGRID) [PMID 28514442, 33961781]; ZRANB1 (BioGRID) [PMID 35944360].